Organism: Homo sapiens
Source: DisGeNET, all sources
Class: Neoplastic Process

Score below 0.1, mostly text-mined (8):
- COL1A1 (collagen type I alpha 1 chain)
- FOS (Fos proto-oncogene, AP-1 transcription factor subunit)
- NME1 (NME/NM23 nucleoside diphosphate kinase 1)
- PIGA (phosphatidylinositol glycan anchor biosynthesis class A)
- PHLDA2 (pleckstrin homology like domain family A member 2)
- USP6 (ubiquitin specific peptidase 6)
- ATG5 (autophagy related 5)
- MIR145 (microRNA 145)

Disease: Benign bone neoplasm
UMLS: C0684516
